Immune cell, Undefined, Peritoneal carcinomatosis
Homo sapiens, CellMarker 2.0

Cell Ontology: CL:0000738
Papers: YAP1 mediates gastric adenocarcinoma peritoneal metastases that are attenuated by YAP1 inhibition. Gut 2020 (PMID 32345613)
Tissue: Undefined
Condition: Peritoneal carcinomatosis

Marker genes (1):
- PTPRC (protein tyrosine phosphatase receptor type C): reported as CD45; experiment (PMID 32345613)
